MP:0001825 arrested T cell differentiation
Mus musculus, Enrichr library MGI Mammalian Phenotype 2017

Set type: genes associated with a phenotype

Genes (29):
- Cbx2 (chromobox 2)
- Carm1 (coactivator-associated arginine methyltransferase 1)
- Lat (linker for activation of T cells)
- Ikzf1 (IKAROS family zinc finger 1)
- Myb (Myb proto-oncogene, transcription factor)
- Cd1d1 (CD1d1 antigen)
- Cd83 (CD83 antigen)
- Zap70 (zeta-chain (TCR) associated protein kinase)
- Il7r (interleukin 7 receptor)
- Cd3d (CD3 antigen, delta polypeptide)
- Itpkb (inositol 1,4,5-trisphosphate 3-kinase B)
- Grap2 (GRB2-related adaptor protein 2)
- THUMPD3-AS1
- Tcrb (T cell receptor beta chain)
- Ptcra (pre T cell antigen receptor alpha)
- Tcra (T cell receptor alpha chain)
- Lcp2 (lymphocyte cytosolic protein 2)
- Tnfsf11 (tumor necrosis factor (ligand) superfamily, member 11)
- Ncor1 (nuclear receptor co-repressor 1)
- Rhoh (ras homolog family member H)
- Cd3e (CD3 antigen, epsilon polypeptide)
- Gfi1 (growth factor independent 1 transcription repressor)
- Lig4 (ligase IV, DNA, ATP-dependent)
- Prkdc (protein kinase, DNA activated, catalytic polypeptide)
- Rag1 (recombination activating 1)
- Xrcc5 (X-ray repair complementing 5)
- Ptprc (protein tyrosine phosphatase receptor type C)
- Tcf12 (transcription factor 12)
- Satb1 (special AT-rich sequence binding protein 1)
